# hsa-miR-1291

Organism: Homo sapiens
Source: Harmonizome dataset TargetScan Predicted Conserved microRNA Targets
Set type: microRNA
Association: target gene-microRNA associations predicted using conserved miRNA seed sequences
Measurement: association by computational motif search

microRNA 1291. microRNAs (miRNAs) are short (20-24 nt) non-coding RNAs that are involved in post-transcriptional regulation of gene expression in multicellular organisms by affecting both the stability and translation of mRNAs. miRNAs are transcribed by RNA polymerase II as part of capped and polyadenylated primary transcripts (pri-miRNAs) that can be either protein-coding or non-coding. The primary transcript is cleaved by the Drosha ribonuclease III enzyme to produce an approximately 70-nt stem-loop precursor miRNA (pre-miRNA), which is further cleaved by the cytoplasmic Dicer ribonuclease to generate the mature miRNA and antisense miRNA star (miRNA*) products. The mature miRNA is incorporated into a RNA-induced silencing complex (RISC), which recognizes target mRNAs through imperfect base pairing with the miRNA and most commonly results in translational inhibition or destabilization of the target mRNA. The RefSeq represents the predicted microRNA stem-loop. [provided by RefSeq, Sep 2009] (NCBI Entrez Gene Database, 100302221)

Genes (314):
H4C13, H4C4, ETV6, PIN4, LIN7A, SRSF9, LNX2, ERMP1, SLC71A2, CD74, VSIG4, RNF123, NF2, NFATC4, FOXS1, XKR7, USP37, SLC39A5, PGM5, SMC1A, UBTD1, REEP2, IL1B, ZNF365, RS1,
SNRPB, MYO19, PHETA2, NOS1AP, PPP2R5D, MAP3K9, EPO, PARP16, SEPTIN3, TMEM64, DYNC1I1, SLC7A6, UBE2K, PTPRU, AGPAT1, SLC6A12, MECP2, TSKU, SDK2, FAXDC2, BLTP2, DNAJA4, CC2D1A, TPRA1, TGFB2,
SHKBP1, UBE2Z, LGR4, NRP2, CTIF, MAN1C1, SOFU1, ADORA2A, TOX4, PACSIN1, ENHO, KIF3C, ATG13, TNS1, KIAA1549, KCNQ5, GRM2, C1orf226, EBF4, SLA2, MON1B, PRKAG3, SLC8A1, NXPH3, UBN2,
AOC3, ATOSB, CACNA1I, RPP14, GRM4, EDC3, RASGRP2, H4C6, PHYHIP, STXBP5L, ESRRA, SLC22A12, HIC1, PIM1, AQP1, KDM6B, CAMKK1, CRK, FGD1, SMG9, LIMS2, PAFAH2, NFATC3, PHF8, ZC3H7B,
HIF1AN, ZBTB46, ZBTB4, DELE1, FBXO41, ARHGAP29, GJC1, H4C3, MAP2K7, HAP1, CHRNA7, HEXIM1, LMOD1, LNPEP, DLG4, DERL3, RAF1, KDM4B, TIMP3, CRLS1, CLEC2D, FGF11, PODNL1, ABCC1, EPOP,
IQGAP3, ZNF618, H4C2, H4C8, NKPD1, TMEM221, SGIP1, H4C1, BAZ2B, PTPRF, RAB22A, H4C5, PCF11, TRIM32, LSM14B, ELOVL5, ATXN1L, DCAF5, KPNA6, DBN1, CHTF8, SIRT7, TAL1, NEO1, GSG1L,
TMEM260, ZC3H10, EN2, GPR37L1, MOBP, KIAA0319L, RNF34, TSPYL2, ESYT1, PODXL, CCDC8, AKAP19, FCRL5, PRIMA1, KLC2, NR3C1, TIRAP, IL6R, RBFOX1, TSPYL1, HNRNPA1, MN1, KLHL42, EEIG1, GLTP,
SELENON, NOVA2, GOSR1, WNK4, RANBP3, RASAL2, ACAP3, BRPF3, SIAH3, EFNA1, ETV5, NSD1, CTNNBIP1, QSOX2, FAM222B, RBM8A, THRA, ATG4D, DOK6, RALGAPA2, IQSEC2, NRIP1, CNOT2, GABBR2, PORCN,
SYT6, RASGEF1A, SPEG, SP3, STAT6, BLTP3A, MXD4, CACNG2, PEAR1, H2AX, ARID3B, AFDN, SLC27A4, TSC1, SZT2, KCNN3, RHOF, NHSL3, RHOV, IGF1R, ARF3, UBE2J1, MMP24, SNRK, POLR2J3,
RBFOX3, TRAF4, FUT1, ARIH2, MPDU1, WNT4, ITGA5, UBFD1, TNK2, WIPF3, MINK1, ULK2, RASGEF1C, ST3GAL3, FURIN, LRCH4, MBNL3, B4GALT2, RIMS3, N4BP3, BARHL1, RGS6, ARRDC1, SUFU, TSC22D3,
SPECC1L, RUNX1T1, UST, ARHGEF17, CACNA1C, SLC2A1, QTMAN, TYSND1, MEGF9, RFT1, RNF26, FMNL3, KSR2, RARG, RAB3B, FIMP1, PADI2, GTPBP1, CTNS, FOXO4, MTF1, SCN2B, BMPR2, FAIM2, AP5B1,
BCL9L, RAP2B, HCN4, WDTC1, CADM3, GRIN1, SBF1, MEF2C, TMEM184B, KCNAB2, NOL4L, RBFOX2, FBXL16, ANKRD13B, FAM168B, CCDC93, ANK1, MDGA1, SHISA6, SHANK3, TMEM201, MARK2, KLHDC7A, LRFN1, KIAA0930,
TMEM229B, CPLX2, MARVELD1, PTPN11, APLN, ZNF697, ADGRL1, NUFIP2, AKT2, PLEKHM3, NDOR1, NR2C2, ADAM19, SBK1

Link: http://www.targetscan.org/cgi-bin/targetscan/vert_70/targetscan.cgi?mirg=hsa-miR-1291
